manchette
Sus scrofa, Gene Ontology annotations

A tubular array of microtubules that extends from the perinuclear ring surrounding the spermatid nucleus to the flagellar axoneme. The manchette may also contain F-actin filaments.

Identifier: GO:0002177
Parent terms: is a cellular anatomical structure; part of microtubule cytoskeleton
Aspect: cellular component
Evidence codes: IBA biological aspect of ancestor; IEA electronic annotation; ISS sequence or structural similarity

Genes annotated directly (5):
- SPMIP6 (sperm microtubule inner protein 6): is active in, IBA | located in, IEA
- ODF1 (outer dense fiber of sperm tails 1): is active in, IBA | located in, ISS
- LOC100153093 (RIMS-binding protein 3A): colocalizes with, IBA; IEA
- SPEF2 (sperm flagellar and cilia associated 2): is active in, IBA
- MEIG1 (meiosis/spermiogenesis associated 1): is active in, IBA

Genes annotated directly: located in, IEA (11):
CCDC42, IFT20, CCDC181, DRC9, PACRG, DNAI1, SPAG17, SNAPIN, PPP1R42, STK33, CFAP221
